Organism: Homo sapiens
Source: DisGeNET, all sources
Class: Sign or Symptom

Score 0.1 to 0.3 (13):
- TPP1 (tripeptidyl peptidase 1)
- CP (ceruloplasmin)
- DAB1 (DAB adaptor protein 1)
- ITPR1 (inositol 1,4,5-trisphosphate receptor type 1)
- PAX6 (paired box 6)
- PLP1 (proteolipid protein 1)
- ATXN1 (ataxin 1)
- PNPLA6 (patatin like domain 6, lysophospholipase)
- ATXN10 (ataxin 10)
- SACS (sacsin molecular chaperone)
- COQ2 (coenzyme Q2, polyprenyltransferase)
- TMEM240 (transmembrane protein 240)
- CCDC88C (coiled-coil and HOOK domain protein 88C)

Disease: Scanning speech
UMLS: C0278184
